Organism: Homo sapiens
Source: RegNetwork

Targets (5):
CDKN1A CDKN1B CXCL8 IL6 MYC

Regulator: ZNF300 (zinc finger protein 300)
